Non STEMI
Homo sapiens, DisGeNET, all sources

UMLS: C1536222
Class: Disease or Syndrome

Score below 0.1, mostly text-mined (13):
- IL37 (interleukin 37)
- APCS (amyloid P component, serum)
- CEACAM5 (CEA cell adhesion molecule 5)
- CEACAM3 (CEA cell adhesion molecule 3)
- CEACAM7 (CEA cell adhesion molecule 7)
- CRP (C-reactive protein)
- ACE (angiotensin I converting enzyme)
- SH2D1A (SH2 domain containing 1A)
- MFAP4 (microfibril associated protein 4)
- PSG2 (pregnancy specific beta-1-glycoprotein 2)
- ST2 (suppression of tumorigenicity 2)
- UBAP1 (ubiquitin associated protein 1)
- P2RY12 (purinergic receptor P2Y12)
